Organism: Homo sapiens
Source: Enrichr library Rummagene transcription factors
Set type: gene sets mined from supplementary tables of open-access papers
Resource: https://rummagene.com/

Genes (379):
GABRR1, SST, PDE12, TFPI, KIF14, CCDC88A, CNTNAP2, LIX1, CADM2, CHD9, KNL1, RESF1, PLPPR1, PRSS12, FILIP1L, ZP3, QPCT, PNN, CCDC14, KTN1, EIF5B, CDH10, TNFRSF10D, GRIN2A, CEP290,
SORCS1, TMF1, IGSF1, H4C3, KCNT2, CAPS2, NAALADL2, GLS, FAM86B2, CDHR1, CCL2, LRRCC1, CSMD2, CRTAC1, H4C15, LGALS8, ZC3H13, SCN9A, SHISA2, H1-5, CHL1, MYSM1, CCDC18, DSC2, STX3,
CSMD1, JRK, KIF20B, CREB5, ZFC3H1, ENHO, TLR4, SHPRH, CHD1, DPYD, PAX3, GBX2, NGFR, CLVS2, H4C6, FRRS1L, FOXJ1, KRABD5, CENPF, SLC7A11, RAD50, COL1A1, DNAJB14, ONECUT1, ADCY8,
TRMT9B, CFLAR, THUMPD2, ZNF221, ABCC8, ATF7IP2, GUCY1A2, UGGT2, SMN1, HOXB9, MIS18BP1, PTCHD4, TNFRSF10C, ZNF490, PDE1C, HMGN5, BLTP1, MAP7D2, CEP152, ALKAL2, H4C11, TSGA10, PAX8, SLCO1A2, PI15,
CEP126, SGIP1, GOLGA4, MECOM, NR4A2, SLC6A9, CWF19L2, ALDOC, MX2, KRT8, LRRIQ1, ZEB1, ZDHHC11B, FOLH1, TPR, GSTM5, SUSD5, TNFRSF10A, MIPOL1, COL26A1, ARID4A, FAM228B, HRC, SHISA6, GOLGB1,
HOPX, FKBP5, LCORL, RHPN2, ZFYVE16, TRIP11, NIPA1, CNTN6, SLC6A5, RBP1, PPIG, ABI3BP, MICAL2, SPARCL1, GOLIM4, PIK3C2A, ITGB5, PAPPA, FAM221A, FABP3, HOXB6, SLC1A3, H4C1, GSTM1, REV3L,
ZBTB41, ROCK1, FOLH1B, MME, SGO2, BACE2, H4C13, APC, FSIP2, RBM25, PURG, ZNF280D, NIPBL, NDP, FRA10AC1, CEP162, CENPE, HSPA4L, ZNF595, ADAMTS5, TCEAL5, ONECUT2, LAMC3, NTN1, EEA1,
GASK1B, ITGB4, CEP85L, MNS1, SYT14, CD2AP, IL4R, PCSK6, GPC3, H4C5, KCNE4, ZNF208, ZNF728, HOXC9, FAM86B1, ZNF284, S100B, CFAP126, MDGA2, NIPA2, SLK, ETAA1, SMC2, SNAI2, DBX1,
SMC6, UACA, ZMAT1, ADAMTS20, PAX6, CEP295, PADI2, PLAGL1, KLHL14, SAXO2, HOXA10, HEYL, ENC1, LHX5, ZDHHC11, RIF1, COBLL1, SYNE2, POU2F2, FAM184A, HIBCH, HYDIN, S100A11, DMTF1, CCDC186,
NKTR, VSTM2A, ZNF708, ZNF716, CCDC82, THOC1, ASPM, H4C2, GCC2, ZNF726, PDE3B, ATRX, SALL3, ZNF638, RBBP6, ZNF99, DGKH, ZNF582, NEUROG1, H2BC13, SUSD2, SMC3, ANKRD26, ATP10D, PNISR,
CADPS, LHFPL3, GEN1, SMC5, THOC2, HOXA9, CPNE8, ZNF562, ACTC1, HOXB8, EFNA5, H4C14, PCDHGA10, RANBP2, KIF18A, EPB41L4A, PCLO, ONECUT3, RB1CC1, PCDH9, RHPN2P1, BAZ2B, SREK1, VPS13A, ZNF561,
HOXB5, RBMS1, KCNJ10, ID1, ZNF732, CSRP1, ZNF292, SACS, FLNC, STARD4, VPS13C, ZNF729, NECAB1, PEPD, CAMK4, STAT6, PHF3, CDH12, ZNF91, SMC4, PTGIS, NUDT12, PLCB1, POU5F2, TNFRSF1B,
NHS, CLEC2D, LRIG1, LRFN5, CIBAR2, TMEM132D, FBXW4, TNC, BOD1L1, N4BP2, BRCA2, TBC1D15, IFT74, UPF3B, MOCOS, ESF1, AKAP9, MANEA, GULP1, PLCB2, H4C16, UBLCP1, CNTRL, TNFRSF10B, BDP1,
H4C12, PHACTR2, ZNF266, DST, TBX15, DYNC2H1, ZNF718, HECTD2, CTSF, DOCK9, ZNF117, PRKCD, SP100, RBM41, JMJD1C, LARP7, SERPINB1, RAB3IP, DRD2, CNTN4, ZNF583, ZNF90, MLF1, TCEAL7, HPS1,
CAT, H2AJ, CASP8AP2, SLC13A3, PHIP, SPINK5, ANKRD12, OTX1, TTLL7, H4C8, IL13RA2, SMN2, FAM181B, KCNH7, H4C9, GRM4, HOXC8, EEF2KMT, INHBA, MX1, BGN, NRK, ZNF107, THNSL2, RADX,
H4C4, ROR1, HOXB7, TEX15

Gene list: PMC5624885-41537 2017 33 MOESM1 ESM.xlsx-SIT1-SIT1 Top 500 Differentially Expressed Genes With Perturbations In CNTNAP2 Carrier NGN2-neurons Using DESeq2 NEUROG2
Study: PMC5624885
